# androstadienes

Organism: Homo sapiens
Source: Harmonizome dataset Phosphosite Textmining Biological Term Annotations
Set type: biological term
Association: protein-biological term associations by occurrence of biological term in abstracts of publications describing phosphosite on protein
Measurement: association by text-mining

Genes (82):
ACACA ACACB ACE AKT1 AKT1S1 AKT2 ALK ATP1A1 BAD CBL CDKN1A CDKN1B CEACAM1 CEBPA CFL1 CHEK1 CHEK2 CREB1 DLC1 EGFR EIF4EBP1 ESR1 FLNC FOXO1 FOXO3
GAB2 GRB10 GSK3A GSK3B H2AX HRAS INSR IRS1 JUN KCNN4 KIT MAP3K5 MAPK1 MAPK14 MAPK3 MAPK8 MAPT MTOR NCF1 NF2 NFKBIA NME2 NOS3 PDGFRB PEA15
PFKFB2 PIK3CD PPP2CA PRKAA1 PRKCD PRKCI PRKCZ PTK2 RAC1 RAF1 RALGAPA2 RB1 RET RPS6 RPS6KA1 RPS6KB1 SGK1 SMAD1 SMAD5 SPI1 SRC STAT1 STAT3 TAL1 TBC1D4
TERT TP53 TP63 TPM1 TSC2 WNK1 ZC3HC1
